Disease: neurodevelopmental disorder with dysmorphic facies, sleep disturbance, and brain abnormalities
Species: Homo sapiens
Database: GenCC gene-disease validity submissions
Identifier: MONDO:0030852

Genes (1):
- KAT5 (lysine acetyltransferase 5): strong (autosomal dominant, Labcorp Genetics (formerly Invitae)) PMID:28213671 PMID:32822602; strong (autosomal dominant, G2P) PMID:32822602; strong (autosomal dominant, PanelApp Australia) PMID:32822602; supportive (autosomal dominant, Orphanet) PMID:32822602
